Organism: Homo sapiens
Source: Harmonizome dataset HPO Gene-Disease Associations
Set type: phenotype
Association: gene-phenotype associations by mapping disease genes to disease phenotypes
Measurement: association by data aggregation

Genes (60):
ACTG2, AMER1, ATRX, B4GALT7, BCR, BMP1, BMP15, CBS, CHRNG, CHST14, CNTN1, COL11A1, COL2A1, CRKL, CTSC, CYP26B1, DSE, EFEMP2, EFTUD2, FBLN5, FBN1, FBN2, FGFR2, FLNA, FLNB,
FSHR, HSD17B10, KANSL1, LETM1, LFNG, MAPK1, MED12, MPST, MTM1, NELFA, NPR2, NR5A1, NSD2, PEPD, PIEZO2, PLOD1, POR, PSMB8, PSMC3IP, PTCH1, SATB2, SCARF2, SKI, SLC2A10, SLC9A6,
SMAD3, TBX2, TBX4, TGFB2, TGFBR1, TGFBR2, UBE3B, UPF3B, VPS13B, ZDHHC9

Set: slender finger
Digits are disproportionately narrow (reduced girth) for the hand/foot size or build of the individual. (Human Phenotype Ontology, HP_0001238)
Link: http://compbio.charite.de/hpoweb/showterm?id=HP:0001238
